# regulation of endosome size (GO:0051036)

Organism: Homo sapiens
Source: miEAA, GO Annotations indirect mature

microRNAs (139):
- hsa-miR-3940-3p
- hsa-miR-616-5p
- hsa-miR-373-5p
- hsa-miR-130b-3p
- hsa-miR-1297
- hsa-miR-5698
- hsa-let-7b-5p
- hsa-miR-504-3p
- hsa-miR-181a-5p
- hsa-miR-181d-5p
- hsa-miR-301b-3p
- hsa-miR-1825
- hsa-miR-130a-3p
- hsa-miR-93-5p
- hsa-miR-6821-3p
- hsa-miR-205-5p
- hsa-miR-328-3p
- hsa-miR-6777-3p
- hsa-miR-193b-5p
- hsa-miR-4257
- hsa-miR-4483
- hsa-miR-4796-3p
- hsa-miR-6876-5p
- hsa-miR-3138
- hsa-miR-4303
- hsa-miR-548az-5p
- hsa-miR-4649-3p
- hsa-miR-128-3p
- hsa-miR-19b-3p
- hsa-miR-7107-5p
- hsa-miR-4520-3p
- hsa-miR-372-5p
- hsa-miR-371a-5p
- hsa-miR-4476
- hsa-miR-1299
- hsa-miR-378a-5p
- hsa-miR-5693
- hsa-miR-548s
- hsa-miR-1179
- hsa-miR-4465
- hsa-miR-8065
- hsa-miR-330-3p
- hsa-miR-4435
- hsa-miR-1229-3p
- hsa-miR-6807-5p
- hsa-miR-3187-3p
- hsa-miR-339-5p
- hsa-miR-93-3p
- hsa-miR-4474-3p
- hsa-miR-505-5p
- hsa-miR-23b-3p
- hsa-miR-6790-3p
- hsa-miR-26b-5p
- hsa-miR-451a
- hsa-miR-3974
- hsa-miR-1307-3p
- hsa-miR-26a-5p
- hsa-miR-335-5p
- hsa-miR-371b-5p
- hsa-miR-1304-3p
- hsa-miR-8071
- hsa-miR-301a-3p
- hsa-miR-3934-5p
- hsa-miR-122-5p
- hsa-miR-6756-5p
- hsa-miR-6832-5p
- hsa-miR-6794-3p
- hsa-miR-7162-3p
- hsa-miR-1-3p
- hsa-miR-18a-5p
- hsa-miR-575
- hsa-miR-4421
- hsa-miR-125a-3p
- hsa-miR-5697
- hsa-miR-148a-3p
- hsa-miR-4676-5p
- hsa-miR-3135b
- hsa-miR-4670-3p
- hsa-miR-4430
- hsa-miR-588
- hsa-miR-34a-5p
- hsa-miR-101-3p
- hsa-miR-6748-5p
- hsa-miR-33a-5p
- hsa-miR-5186
- hsa-miR-4793-5p
- hsa-miR-218-5p
- hsa-miR-1293
- hsa-miR-4725-5p
- hsa-miR-7-5p
- hsa-miR-1303
- hsa-miR-5699-3p
- hsa-miR-4755-3p
- hsa-miR-640
- hsa-miR-6745
- hsa-miR-548m
- hsa-miR-6729-3p
- hsa-miR-3652
- hsa-miR-548t-5p
- hsa-miR-5196-3p
- hsa-miR-6870-3p
- hsa-miR-152-3p
- hsa-miR-181c-5p
- hsa-miR-1193
- hsa-miR-181b-5p
- hsa-miR-454-3p
- hsa-miR-3664-5p
- hsa-miR-595
- hsa-miR-764
- hsa-miR-4638-5p
- hsa-miR-95-5p
- hsa-miR-10b-5p
- hsa-miR-483-5p
- hsa-miR-500b-5p
- hsa-miR-1234-3p
- hsa-miR-6128
- hsa-miR-7108-5p
- hsa-miR-148b-3p
- hsa-miR-3666
- hsa-miR-10a-5p
- hsa-miR-4701-5p
- hsa-miR-1285-5p
- hsa-miR-4639-3p
- hsa-miR-143-5p
- hsa-miR-4761-5p
- hsa-miR-6766-5p
- hsa-miR-363-5p
- hsa-miR-6793-3p
- hsa-miR-216a-5p
- hsa-miR-4295
- hsa-miR-370-5p
- hsa-miR-193b-3p
- hsa-miR-875-3p
- hsa-miR-197-3p
- hsa-miR-362-5p
- hsa-miR-6499-3p
- hsa-miR-411-5p
- hsa-miR-4634
- hsa-miR-4422
